Organism: Dictyostelium discoideum
Source: Gene Ontology annotations
Aspect: molecular function
Evidence codes: IEA electronic annotation

Genes annotated directly (1):
- cas1 (cycloartenol synthase): enables, IEA

GO term: oxidosqualene cyclase activity
Catalysis of the cyclization of (S)-2,3-epoxysqualene to form a triterpene.
Identifier: GO:0031559
Synonyms: 2,3-oxidosqualene cyclase activity
Parent terms: is a intramolecular transferase activity
Child terms with annotated genes: lanosterol synthase activity (1); cycloartenol synthase activity (1)
